GO term: segment specification
Species: Xenopus tropicalis
Database: Gene Ontology annotations
Description: The process in which segments assume individual identities; exemplified in insects by the actions of the products of the homeotic genes.
Identifier: GO:0007379
Parent terms: is a pattern specification process; part of segmentation
Child terms with annotated genes: specification of nephron tubule identity (2)
Aspect: biological process
Evidence codes: IEA electronic annotation

Genes annotated directly (1):
- tigd5 (tigger transposable element derived 5): acts upstream of or within, IEA

Further genes annotated to more specific terms (2):
hey1, irx1
